Disease: nuclear type mitochondrial complex I deficiency 27
Species: Rattus norvegicus
Database: Alliance of Genome Resources disease annotations
Description: A nuclear type mitochondrial complex I deficiency that has material basis in homozygous or compound heterozygous mutation in the MTFMT gene on chromosome 15q22.31.
Identifier: DOID:0112090
Synonyms: MC1DN27
Parent terms: is a autosomal recessive disease; is a nuclear type mitochondrial complex I deficiency
Evidence codes: IEA electronic annotation

Associated genes (1):
- Mtfmt (mitochondrial methionyl-tRNA formyltransferase): implicated via orthology, IEA based on MTFMT (Hsa)
